# MP_ABNORMAL_VASCULAR_ENDOTHELIAL_CELL_DEVELOPMENT

Organism: Mus musculus
Source: MSigDB 2026.2.Mm, Mammalian Phenotype Ontology

anomaly in the differentiation of the cells that line the vasculature

Members (31):
- Med1 (mediator complex subunit 1)
- Tgfb1 (transforming growth factor, beta 1)
- Mapk7 (mitogen-activated protein kinase 7)
- Nostrin (nitric oxide synthase trafficker)
- Anxa1 (annexin A1)
- Crebbp (CREB binding protein)
- Map2k1 (mitogen-activated protein kinase kinase 1)
- Wasf2 (WASP family, member 2)
- Rasa3 (RAS p21 protein activator 3)
- Dock1 (dedicator of cytokinesis 1)
- Fgf2 (fibroblast growth factor 2)
- Gbx2 (gastrulation brain homeobox 2)
- Plxnd1 (plexin D1)
- Plcg1 (phospholipase C, gamma 1)
- Ptk2 (PTK2 protein tyrosine kinase 2)
- Mef2c (myocyte enhancer factor 2C)
- Adamts7 (ADAM metallopeptidase with thrombospondin type 1 motif 7)
- Cd151 (CD151 antigen)
- Tie1 (tyrosine kinase with immunoglobulin-like and EGF-like domains 1)
- Arhgef4 (Rho guanine nucleotide exchange factor 4)
- Cdh5 (cadherin 5)
- Otulin (OTU deubiquitinase with linear linkage specificity)
- Rasip1 (Ras interacting protein 1)
- Atp2a2 (ATPase, Ca++ transporting, cardiac muscle, slow twitch 2)
- Vegfa (vascular endothelial growth factor A)
- Hprt1 (hypoxanthine phosphoribosyltransferase 1)
- Cd82 (CD82 antigen)
- Pofut2 (protein O-fucosyltransferase 2)
- Ecscr (endothelial cell surface expressed chemotaxis and apoptosis regulator)
- Ccm2 (cerebral cavernous malformation 2)
- Ptk2b (PTK2 protein tyrosine kinase 2 beta)

Exact source: MP:0003542
